Escherichia coli BL21(DE3): curated Gene Ontology annotations
Source: UniProt-GOA
Evidence codes: EXP inferred from experiment; IPI physical interaction; ISS sequence or structural similarity

periplasmic space (cellular component, GO:0042597)
- spy (Periplasmic chaperone Spy): located in, ISS

3-deoxy-manno-octulosonate-8-phosphatase activity (molecular function, GO:0019143)
- kdsC (3-deoxy-D-manno-octulosonate 8-phosphate phosphatase KdsC): enables, EXP PMID:12639950

aspartate racemase activity (molecular function, GO:0047689)
- ygeA (L-aspartate/glutamate-specific racemase): enables, EXP PMID:26555188

deaminated glutathione amidase activity (molecular function, GO:0110050)
- ybeM (Deaminated glutathione amidase): enables, EXP PMID:28373563

glutamate racemase activity (molecular function, GO:0008881)
- ygeA: enables, EXP PMID:26555188

identical protein binding (molecular function, GO:0042802)
- ygeA: enables, IPI with UniProtKB:A0A140N890 PMID:26555188

omega-amidase activity (molecular function, GO:0050152)
- yafV (Omega-amidase YafV): enables, EXP PMID:28373563
